# PMC8927149-41419 2022 4666 MOESM8 ESM.xlsx-UP CONCvsDNT Ddit3-2000-2020 QIAGEN All Rights Reserved

Organism: Homo sapiens
Source: Enrichr library Rummagene signatures
Set type: gene sets mined from supplementary tables of open-access papers
Resource: https://rummagene.com/

Labelled up (725):
A2M, AATF, ABCA1, ABCA7, ACACA, ACACB, ACLY, ACOX1, ACVRL1, ADA, ADAM10, ADCYAP1, ADIPOQ, ADORA1, ADORA2A, ADORA2B, AGER, AGPAT2, AGT, AGTR1, AHR, AIP, AKT1, AKT2, ALB,
ALDH1A2, ALDH2, ANGPT2, ANXA2, ANXA2P2, ANXA5, APOE, APP, AR, ARG1, ARRB1, ASCL1, ATF2, ATF3, ATF4, ATF7, ATIC, ATM, ATN1, ATOH1, ATOH7, ATP1A1, ATP2A2, ATP7B, ATP8A2,
AXIN1, BACH1, BAG1, BAG6, BAIAP2, BAX, BCL11B, BCL2, BCL2L1, BCL2L11, BCL6, BDNF, BIRC5, BIRC8, BLVRA, BMP6, BMP7, BMPR1A, BMPR1B, BMPR2, BRCA2, BRD2, BTK, BTNL2, C5,
CACNA1A, CACNA1C, CACNB4, CAMK4, CARTPT, CASP1, CAT, CAV1, CCL1, CCL5, CCN5, CCND1, CCR1, CCR5, CD24, CD38, CD40, CD44, CD5, CD9, CDC42, CDH1, CDK1, CDK5R1, CDKN1B,
CDX2, CEBPA, CEBPB, CEBPD, CFTR, CHD4, CHMP2B, CHRM4, CHRNA4, CHRNB2, CHUK, CIP2A, CLCA2, CLDN7, CLTC, CNOT6, CNOT6L, CNTF, COL18A1, COL1A2, CPE, CREB1, CREBBP, CREM, CRTAP,
CSF1, CSF1R, CSF3, CSH1, CSH2, CSHL1, CSNK2A1, CSNK2A3, CTCF, CTH, CTNNB1, CTSG, CTSS, CX3CL1, CYB5R4, CYLD, CYP1A1, CYP27A1, CYP51A1, CYP7A1, DAB2IP, DACH1, DAXX, DBI, DCX,
DDIT3, DICER1, DIO2, DLC1, DLG4, DMD, DMP1, DNAJB6, DNAJC3, DNMT3A, DNMT3B, DRD2, DTNBP1, DUSP1, DUSP4, DYNLL1, DYSF, EBF2, ECSIT, EDN1, EFEMP1, EGF, EGFR, EGR1, EGR2,
EHF, EHHADH, EIF2A, EIF2AK2, EIF2AK3, EIF2AK4, EIF4G2, ELAVL3, ELAVL4, ELF4, ELK1, ELOA, ELOVL2, EN1, EN2, EOMES, EPAS1, EPHB1, EPHB2, EPHB4, EPO, ERBB3, ERBB4, ERBIN, ERCC1,
ESR1, ESR2, ESRRA, ETS1, ETS2, ETV4, ETV5, EXOC3L1, EZH2, F2, F2R, F3, FA2H, FAM3B, FAS, FASN, FAT1, FBXO32, FDFT1, FEV, FFAR3, FGF1, FGF10, FGF19, FGF2,
FGF21, FGF4, FGF7, FGFR1, FGFR4, FH, FHIT, FLT1, FMO3, FMR1, FN1, FOLR1, FOS, FOXG1, FOXL2, FOXO1, FOXO3, FOXO4, FOXP1, FRMD6, FSHB, FSHR, FUT4, GALNS, GAST,
GATA4, GCG, GCGR, GDNF, GFAP, GH1, GH2, GHR, GHRL, GLI1, GLIS3, GNA12, GNA15, GNAQ, GNAS, GNB2, GNRH1, GPD1, GPER1, GPR42, GRB2, GRIN1, GSK3B, GSTP1, HDAC1,
HDAC3, HDAC4, HDAC6, HES1, HGF, HIF1A, HLX, HMG20B, HMGA1, HMGB1, HNF1B, HNF4A, HNRNPD, HOXA10, HOXA7, HOXA9, HOXC8, HOXD10, HOXD3, HRAS, HRG, HSD11B1, HSD17B4, HSPA5, HTT,
IDH1, IDO1, IFNAR1, IFNB1, IFNG, IGF1, IGF2, IGFBP7, IKZF1, IL10, IL13, IL15, IL18, IL1A, IL1B, IL1RN, IL2, IL21, IL24, IL3, IL4, IL5, IL6, IL6ST, ING1,
ING2, INHA, INS, INSIG1, INSIG2, INSR, IRF8, IRS1, IRS2, ISL1, ITGB1, JAG1, JUN, JUNB, JUND, KCNIP3, KCNK9, KDM1A, KDM2B, KDM3A, KDM5B, KDR, KIT, KITLG, KLB,
KLF11, KLF17, KLF3, KLF4, KMT2A, KRAS, LCAT, LCN2, LDLR, LEF1, LEP, LEPR, LGALS1, LHCGR, LHX2, LIF, LMNB1, LONP1, LPIN1, LRPAP1, LTB4R2, LTBP1, MAGED1, MAP2K1, MAP2K4,
MAP3K1, MAP3K12, MAP3K5, MAPK10, MAPK14, MAPK15, MAPK3, MAPK7, MAPK8, MAPK8IP3, MAPK9, MAPT, MAX, MBTPS1, MCAM, MDM2, MDM4, MECP2, MEMO1, MET, MFSD2A, MKNK1, MLX, MMP9, MNDA,
MPZ, MRPS18B, MSI1, MSTN, MTA2, MTF1, MTOR, MTPN, MVP, MXI1, MYB, MYCN, MYD88, MYOC, MYOD1, NAGLU, NBN, NCF1, NCF1B, NCF1C, NCOR1, NCOR2, NDRG1, NELFB, NEUROD1,
NFATC3, NFE2L2, NFIL3, NFKB2, NFYA, NGF, NGFR, NKX2-1, NKX3-1, NOS2, NOX4, NPC1, NPC1L1, NPPB, NR0B1, NR0B2, NR1H2, NR1H3, NR1I2, NR1I3, NR2E1, NR3C1, NR3C2, NR4A1, NR5A2,
NR6A1, NRG1, NT5E, NTF3, NTF4, NTRK2, NTRK3, NUPR1, OBP2A, OBP2B, OBSCN, OGA, OSBPL8, OSCAR, OSM, OSMR, OTX2, P2RX7, P2RY2, PADI4, PARG, PARP1, PAX1, PAX5, PAX7,
PCYT1A, PDCD4, PDE3A, PDE3B, PDE4D, PDE8A, PDX1, PEX5L, PFN1, PGR, PHF21A, PIAS1, PIAS2, PIK3CA, PIK3CG, PIK3R1, PLCD1, PLG, PLSCR1, PMEPA1, PML, PNPT1, POLR3G, POMC, PON1,
POR, POU2F2, POU4F1, POU4F2, PPARA, PPARG, PPARGC1A, PPARGC1B, PPM1A, PPP1R13L, PPP2R2C, PPP3CA, PPP3CB, PPP5C, PRDM16, PRDM8, PRKAA1, PRKAA2, PRKCA, PRKCB, PRKCD, PRKCE, PRKCQ, PRKCZ, PRL,
PRPF19, PSEN1, PSEN2, PTBP1, PTEN, PTGS2, PTH, PTH1R, PTHLH, PTPN11, PTX3, PURA, PYHIN1, RAF1, RANBP9, RARA, RARB, RARG, RASSF1, RASSF10, RASSF3, RBPJ, RCOR1, RCOR2, REST,
RETN, RHO, RHOC, RIC3, RLIM, RNASE2, RNASE3, RNF139, RORA, RORC, RPL11, RPL22, RPS3, RPS6KA4, RPS6KA5, RPS6KB1, RTN4, RUNX1, RUNX3, RUVBL1, RXRA, RXRB, S100A10, S100A8, S100A9,
S100B, S1PR2, SAFB, SBDS, SCAP, SCARB1, SCD, SCGB3A2, SCP2, SCUBE3, SCX, SEL1L, SELP, SERPINA3, SFRP1, SGK1, SH3TC2, SHH, SIN3A, SIRT1, SIRT2, SIRT6, SKI, SLC13A1, SLC16A2,
SLC25A13, SLC39A4, SLC6A4, SLU7, SMAD3, SMAD4, SMARCA4, SMARCD3, SMYD3, SNCA, SNW1, SOAT1, SOCS1, SOCS3, SOD1, SOX2, SOX4, SP1, SP100, SP3, SP7, SPDEF, SPHK1, SPP1, SPRED2,
SPTAN1, SRC, SREBF1, SREBF2, SRSF3, SRSF6, ST8SIA1, ST8SIA2, ST8SIA4, STAT1, STAT3, STAT5A, STAT5B, STAT6, STK11, STRAP, SUB1, SUV39H1, SUZ12, SYVN1, TAB1, TAC1, TACR1, TAF4, TAF6,
TAS1R3, TBX2, TBXT, TCL1A, TDO2, TERT, TET2, TFPI, TFRC, TGFA, TGFB1, TGFB1I1, TGFBR1, TGFBR2, TGM2, THRA, TIMP1, TLE1, TLR2, TLR3, TLR9, TLX3, TMSB4X, TNF, TNFRSF1A,
TNFRSF1B, TNFSF11, TNFSF13B, TOP1, TOPBP1, TOR1A, TP53, TP73, TRADD, TRAP1, TREM1, TRH, TRIB3, TRIM24, TRIM29, TRIM33, TSC2, TWIST1, TWIST2, UBE3A, UCP1, ULK1, USF1, USF2, VCAN,
VDR, VEGFA, VEGFB, VTN, WDTC1, WNT1, WNT3A, WT1, WWC1, WWTR1, XDH, XIAP, YBX1, YY1, ZBTB16, ZDHHC2, ZFP36, ZFP36L2, ZFYVE16, ZMIZ2, ZMPSTE24, ZNF106, ZNF217, ZNF451, ZNF536

Study: PMC8927149
